Organism: Homo sapiens
Source: ChEA3 tissue library, liver
Content: genes co-expressed with the factor in samples of this tissue

Co-expressed genes (300):
UTP15 VPS50 ZBTB11 CD200R1 TBC1D23 LZTFL1 ZNF800 RNGTT ALKBH8 TMX1 ZNF639 UBA3 DNAJC24 METTL4 RIOK2 SLC71A1 TDRD3 MIER1 KIAA0586 NPAT RSBN1 RNF138 NAA16 VRK2 ZNF45
TRUB1 KLHL28 ZNF227 ZNF567 PSMD6 GTPBP8 FANCM TRAPPC13 CETN3 OTUD6B SLC35A5 ZFP69 SPAST ZNF221 DCUN1D1 TOGARAM1 XRN1 CCDC112 TENT2 UCHL5 EXOC5 MED21 PDS5B ANKRD13C VPS26A
POT1 G2E3 MRPS22 THAP12 ZNF148 GTPBP10 DUSP11 IMPACT ATP6V1A MIS18BP1 SCFD1 ACAP2 IL18R1 GFM1 ELP4 PIBF1 LYRM7 SLMAP UBLCP1 DDX10 MBIP SRFBP1 ABCB7 NEMF TYW5
TOR1AIP1 NAA50 NIF3L1 RCBTB2 PPP2R3C ZNF143 TPP2 KATNAL1 NCK1 EIF2S1 TRNT1 ZFAND4 KLHL27 VAMP4 LRRC40 ZMYM6 TTC5 HELQ CDKN2AIP COMMD2 CCDC82 RAD51B AP001506.1 NEMP2 FBXL3
OTUD4P1 GTF2A1 NKAPD1 C2orf69 FAM204A FGFR1OP2 RMP64 TANK GMCL1 NGLY1 DIS3 ZNF654 KIAA1586 HBS1L SAMD15 TRMT5 RP11-14J7.1 RP11-983C2.1 EAPP TRAPPC6B AP4E1 OR2J1 TSLIG2 RP11-683L23.6 OR10R3P
RO60 MIOS RP11-200A13.3 ANKRA2 CSNK1G3 RP11-286B5.1 AC004866.3 RAPGEF6 RP11-366N18.5 H2ACP1 AF254982.2 RP11-12D5.6 RP13-483F6.2 CTD-3073N11.7 SNX4 RNF6 RP11-417D4.1 GOLGA5 RP11-321E2.11 WAPL ZNF136 BLOC1S2 RP11-427G18.1 MLH1 AC008173.1
NAE1 RP11-356K22.1 MRPL39 RP4-562D20.2 USP9YP31 SAAL1 SLC20A1P3 ZNF519P2 PRMT9 RP5-1014O16.10 RP11-1360M22.10 UBE2Q2P4Y UBE2Q2P5Y RP11-578F21.13 POC5 FYTTD1 HUS1 ALG11 AC009969.1 MED13P1 RP11-17M15.4 CTD-2127O16.2 RP4-800O15.3 ERBIN RP11-521D12.4
AC079395.1 CTD-3051L14.14 HLA-DQB3 IGHVII-51-2 IGHVII-67-1 IGKV3-34 RAC1P6 RP11-107P7.2 RP11-700E23.3 RP11-774G5.1 RP11-790L1.3 RP5-1114G22.1 TXNL1P1 AC007115.3 RP11-569H17.1 RP11-56P9.8 ANKRD49 RP11-464I4.1 RP11-110F24.1 RP11-485B17.12 PYY3 OR5M12P RP11-554L12.3 KB-288A10.19 RP11-42I10.3
RP11-521F1.1 VN1R36P RP11-148O7.2 USP17L27 USP17L28 USP17L29 USP17L30 RP1-197O17.3 OR8H3 RP11-5K16.3 ABHD17AP8 AC087651.1 OR4P4 PSMC1P13 RP11-510D21.2 RP4-657M3.2 RP11-363E6.1 RP11-983G14.2 WBP1LP11 RP11-656A10.1 AP5M1 RP11-378N18.1 AC013442.1 BRD9P1 DEFB105B
IGHVIII-67-3 LCE3B OR5BM1P PGAM3P RP11-196I18.2 RP11-338I24.1 RP11-478L17.1 RP11-758H6.1 RP4-555N2.4 AC009237.13 RP11-737F10.1 AC009161.1 CTD-2351A8.1 MTND1P7 RP11-27G13.5 RP11-313I2.6 RP11-490P13.2 RP11-657G5.2 RP11-80F22.16 SNRPFP3 SS18L2P2 OR8I4P RP11-384D10.1 ABC9-43961700F1.1 AC004866.1
AC005042.1 AC006133.3 AC006499.9 AC007322.5 AC008622.1 AC008641.1 AC009121.1 LINC03052 AC010086.5 AC010154.2 AC010518.3 AC011380.1 AC012363.1 AC015818.6 AC016734.1 AC018902.1 AC022210.1 AC023274.4 AC026449.1 AC027124.3 AC055866.1 AC063956.1 AC063956.2 AC069157.1 AC069499.1
AC073130.2 AC091304.1 AC098784.1 AC104581.1 AC105009.1 AC107399.1 AC126407.1 AC137675.1 AF196972.10 AL049872.1 AL135842.1 AL138751.1 AL158839.1 AL162426.1 AL356135.1 AP001888.1 BPY2DP CDY11P CDY12P CDY13P CDY14P CDY17P CDY23P CDY2B CDY3P

Transcription factor: MYNN (myoneurin)
